Organism: Homo sapiens
Source: ChEA3 tissue library, upper GI
Content: genes co-expressed with the factor in samples of this tissue

Co-expressed genes (300):
SIGLEC7, WDFY4, PLD4, TFEC, RNASE1, IL10RA, VSIG4, P2RY14, DDIT4, LAIR1, DENND3, CLCN5, CSF1R, CCR5, DOK2, RGS1, FOLR2, EVI2B, SLC38A2, IDH1, GPR183, CCR1, C1QC, C1QB, PDS5A,
RP11-101O6.2, MS4A7, SCB-64M4.1, UHRF2, RP11-548K12.2, TNF, ADGRG5, CD46, RNASE6, C1QA, GSAP, CD300LB, RP11-668G10.2, STX11, HHEX, AOAH, PTPN6, FPR1, CTC-563A5.4, LYVE1, BTAF1, DPEP2, GPR171, AIF1, F13A1,
MRPS36P1, HLA-DPB2, RP11-9J18.1, MS4A4A, GCC1, RAP2B, CD74, GNS, CD86, LRP10, NCF4, TYROBP, CD33, XBP1, SLC46A3, STXBP2, LTC4S, CXCR4, OASL, MZF1, TP63, HLA-DMA, KDM3A, TRAK1, DDX60,
SLK, LGMN, CD36, CLIP4, ADAP2, ITSN2, FMNL1, RAB3D, PTBP3, BHLHE41, BMF, CST3, NAT1, RP11-24H1.1, RP11-157G21.2, ITPR2, MNDA, MMP1, IL4I1, C3AR1, HLA-DRA, GPR34, NUAK2, WAS, STAB1,
HSPB1, RLIM, SPNS3, LRBA, PKP1, PSAP, GRHL1, AMPD3, TPT1P10, ECPAS, SLC35F3, RB1, CEBPB, GATM, ESRP2, LACC1, FYB1, SSTR3, TWF1, RCSD1, ARHGAP25, VMO1, MAF, FCER1G, SAT1,
KDM2A, IL15RA, USP19, CTB-60B18.23, AQP3, GK, RALGAPA1, SRGN, SLA, DNAJC13, ACOX1, CTD-2290C23.2, RP11-368M16.6, RPL13P2, DDX5, ADAM9, VAV3, CXCL16, SCYL2, STAT6, CTNND1, EIF4B, KIAA0319L, CLPX, RP11-299J3.6,
DENND1A, GLUL, FGFR3, KLF5, ARSA, PLTP, TTLL13, RP11-297L17.6, KLK11, DSC3, NCF2, HLA-DMB, JAG1, CRYBG1, RMND5A, MAPKAPK3, ATP8B4, ARHGAP30, RNF144B, GPBAR1, NFATC2, DSG3, CYTH4, BIVM-ERCC5, CEBPA,
INPP5D, EHF, SCN4B, GRHL2, TIPE2, HSPA8P14, TLR1, DDR1, PI4K2B, MKRN2OS, NPHP4, EPB41L3, PLEKHM1, KRT1, HLA-DRB1, UBR3, SH3TC1, PPP4R3A, NPL, BAZ1A, SACK1B, ANXA11, BMP8A, UTY, SERINC3,
TNFRSF1B, SEC24C, SLC12A7, MTCO1P28, NFKB1, RBM47, RAB10, USF2, ATP1A1, S100A14, HPGDS, PABPC1, ARHGEF5, ABLIM1, C16orf86, SELENOP, INPPL1, USP53, PARVG, EFCAB14, DUOX1, NUP214, EEF2, HSDL2, FOSL2,
PNP, FAM185BP, LRATD2, AL049794.1, SLC49A4, TRIB3, RP3-522P13.1, FAM135A, PLEKHA7, SOX5P1, HUWE1, RP3-342P20.2, ACADVL, THEMIS2, ACTR3, RPL30P7, DSC2, HLA-DPA1, ZFYVE9, RPL12P31, RIOK3, PLEK, KCNK13, MS4A6A, TFE3,
JUP, MS4A6E, SEC16A, EBI3, CTSD, TMEM123, PRKAG3, CYBB, RETSAT, RAPGEF5, CD44, SERPINB5, RP11-15J10.1, AC068657.2, CDC42BPB, MTMR3, SRMS, ADM2, MAP3K8, RELB, SF3B1, HPGD, RP3-341D10.1, ARFGEF2, LPAR5,
PMS2P3, AC008074.1, ZNF185, PRDM9, PPL, CCDC186, KLHDC7B, LCE5A, TCP1P1, SMG1P3, HCST, H1-0, KDM7A, RP11-204K16.1, SESN1, ARFGEF1, DCANP1, NFE2L2, CNOT1, WNK1, AF228730.13, ZNF217, AGER, RP3-525L6.2, PTPRC

Transcription factor: KLF3 (KLF transcription factor 3)
